steroid hormone biosynthetic pathway
Homo sapiens, Rat Genome Database Pathway Ontology annotations

Those metabolic reactions involved in the synthesis of steroid hormones. All steroid hormones are derived from cholesterol. Steroid hormone metabolism is extremely complex and its molecular details are incompletely understood. De novo steroid biosynthesis is confined to very few tissues, primarily the adrenals, the gonads and the placenta.

Identifier: PW:0000040
Parent terms: is a steroid biosynthetic pathway; is a steroid hormone metabolic pathway
Child terms with annotated genes: C21-steroid hormone biosynthetic pathway (11); C19-steroid hormone biosynthetic pathway (14); C18-steroid hormone biosynthetic pathway (15)
Evidence codes: EXP inferred from experiment; IEA electronic annotation; TAS traceable author statement

Genes annotated directly (9):
- CYP11A1 (cytochrome P450 family 11 subfamily A member 1): EXP from SMPDB; TAS PMID:18821018; IEA from KEGG
- HSD3B1 (hydroxy-delta-5-steroid dehydrogenase, 3 beta- and steroid delta-isomerase 1): EXP from SMPDB; TAS PMID:15583024; IEA from KEGG
- POR (cytochrome p450 oxidoreductase): TAS PMID:18821018
- CYP19A1 (cytochrome P450 family 19 subfamily A member 1): TAS PMID:15583024; IEA from KEGG
- STAR (steroidogenic acute regulatory protein): TAS PMID:18821018
- FDXR (ferredoxin reductase): TAS PMID:18821018
- HSD3B2 (hydroxy-delta-5-steroid dehydrogenase, 3 beta- and steroid delta-isomerase 2): EXP from SMPDB; TAS PMID:15583024; IEA from KEGG
- FDX1 (ferredoxin 1): TAS PMID:18821018
- CYP17A1 (cytochrome P450 family 17 subfamily A member 1): EXP from SMPDB; TAS PMID:18821018; IEA from KEGG

Genes annotated directly: EXP from SMPDB; IEA from KEGG (7):
- CYP11B2 (cytochrome P450 family 11 subfamily B member 2)
- AKR1C4 (aldo-keto reductase family 1 member C4)
- CYP21A2 (cytochrome P450 family 21 subfamily A member 2)
- HSD11B1 (hydroxysteroid 11-beta dehydrogenase 1)
- CYP11B1 (cytochrome P450 family 11 subfamily B member 1)
- HSD11B2 (hydroxysteroid 11-beta dehydrogenase 2)
- AKR1D1 (aldo-keto reductase family 1 member D1)

Genes annotated directly: IEA from KEGG (44):
- AKR1C1 (aldo-keto reductase family 1 member C1)
- AKR1C2 (aldo-keto reductase family 1 member C2)
- AKR1C3 (aldo-keto reductase family 1 member C3)
- COMT (catechol-O-methyltransferase)
- CYP1A1 (cytochrome P450 family 1 subfamily A member 1)
- CYP1B1 (cytochrome P450 family 1 subfamily B member 1)
- CYP3A4 (cytochrome P450 family 3 subfamily A member 4)
- CYP3A43 (cytochrome P450 family 3 subfamily A member 43)
- CYP3A5 (cytochrome P450 family 3 subfamily A member 5)
- CYP3A7 (cytochrome P450 family 3 subfamily A member 7)
- CYP7A1 (cytochrome P450 family 7 subfamily A member 1)
- CYP7B1 (cytochrome P450 family 7 subfamily B member 1)
- HSD17B1 (hydroxysteroid 17-beta dehydrogenase 1)
- HSD17B12 (hydroxysteroid 17-beta dehydrogenase 12)
- HSD17B2 (hydroxysteroid 17-beta dehydrogenase 2)
- HSD17B3 (hydroxysteroid 17-beta dehydrogenase 3)
- HSD17B6 (hydroxysteroid 17-beta dehydrogenase 6)
- HSD17B7 (hydroxysteroid 17-beta dehydrogenase 7)
- HSD17B8 (hydroxysteroid 17-beta dehydrogenase 8)
- SRD5A1 (steroid 5 alpha-reductase 1)
- SRD5A2 (steroid 5 alpha-reductase 2)
- SRD5A3 (steroid 5 alpha-reductase 3)
- STS (steroid sulfatase)
- SULT1E1 (sulfotransferase family 1E member 1)
- SULT2B1 (sulfotransferase family 2B member 1)
- UGT1A1 (UDP glucuronosyltransferase family 1 member A1)
- UGT1A10 (UDP glucuronosyltransferase family 1 member A10)
- UGT1A3 (UDP glucuronosyltransferase family 1 member A3)
- UGT1A4 (UDP glucuronosyltransferase family 1 member A4)
- UGT1A5 (UDP glucuronosyltransferase family 1 member A5)
- UGT1A6 (UDP glucuronosyltransferase family 1 member A6)
- UGT1A7 (UDP glucuronosyltransferase family 1 member A7)
- UGT1A8 (UDP glucuronosyltransferase family 1 member A8)
- UGT1A9 (UDP glucuronosyltransferase family 1 member A9)
- UGT2A1 (UDP glucuronosyltransferase family 2 member A1 complex locus)
- UGT2A2 (UDP glucuronosyltransferase family 2 member A2)
- UGT2A3 (UDP glucuronosyltransferase family 2 member A3)
- UGT2B10 (UDP glucuronosyltransferase family 2 member B10)
- UGT2B11 (UDP glucuronosyltransferase family 2 member B11)
- UGT2B15 (UDP glucuronosyltransferase family 2 member B15)
- UGT2B17 (UDP glucuronosyltransferase family 2 member B17)
- UGT2B28 (UDP glucuronosyltransferase family 2 member B28)
- UGT2B4 (UDP glucuronosyltransferase family 2 member B4)
- UGT2B7 (UDP glucuronosyltransferase family 2 member B7)

Further genes annotated to more specific terms (1):
SULT2A1
